# Aneurysm, Dissecting

Organism: Homo sapiens
Source: DisGeNET, curated associations
Class: Disease or Syndrome

Associated genes (5):
- TGFBR2 (transforming growth factor beta receptor 2): score 0.42; CTD; 2 papers
- TGFBR1 (transforming growth factor beta receptor 1): score 0.41; CTD; 1 papers
- COL1A1 (collagen type I alpha 1 chain): score 0.40; CTD; 1 papers
- SMAD3 (SMAD family member 3): score 0.40; CTD; 1 papers
- AGT (angiotensinogen): score 0.32; CTD; 1 papers

UMLS: C0002949
